# FREUND'S ADJUVANT

Organism: Homo sapiens
Source: Harmonizome dataset DGIdb Drug Targets 2026
Set type: drug
Association: protein-drug associations by data aggregation and curation
Measurement: association by data aggregation

Genes (12):
- CX3CL1 (C-X3-C motif chemokine ligand 1)
- THY1 (Thy-1 cell surface antigen)
- GDNF (glial cell derived neurotrophic factor)
- NPY (neuropeptide Y)
- SST (somatostatin)
- FST (follistatin)
- CP (ceruloplasmin)
- EPCAM (epithelial cell adhesion molecule)
- GFAP (glial fibrillary acidic protein)
- PRL (prolactin)
- BDNF (brain derived neurotrophic factor)
- MAPK1 (mitogen-activated protein kinase 1)

Link: https://dgidb.org/results?searchType=drug&searchTerms=FREUND'S ADJUVANT
